# CBX2 (chromobox 2)

Organism: Homo sapiens
Source: TransmiR v3, ChIP-seq

Level 1: binding at a predicted promoter (34):
hsa-mir-10401, hsa-mir-12136, hsa-mir-128-2, hsa-mir-17, hsa-mir-18a, hsa-mir-1915, hsa-mir-19a, hsa-mir-19b-1, hsa-mir-20a, hsa-mir-219a-2, hsa-mir-219b, hsa-mir-2909, hsa-mir-3648-1, hsa-mir-3659, hsa-mir-3666, hsa-mir-424, hsa-mir-4464, hsa-mir-4476, hsa-mir-449a, hsa-mir-449b, hsa-mir-449c, hsa-mir-4503, hsa-mir-4540, hsa-mir-4726, hsa-mir-4734,
hsa-mir-4740, hsa-mir-483, hsa-mir-488, hsa-mir-503, hsa-mir-6724-1, hsa-mir-6724-3, hsa-mir-6814, hsa-mir-8057, hsa-mir-92a-1

Level 2: binding at a promoter supported by high-throughput data (3):
- hsa-mir-5091
- hsa-mir-4485
- hsa-mir-3657
